GO term: cellular response to dexamethasone stimulus
Species: Canis lupus familiaris
Database: Gene Ontology annotations
Description: Any process that results in a change in state or activity of a cell (in terms of movement, secretion, enzyme production, gene expression, etc.) as a result of a dexamethasone stimulus.
Identifier: GO:0071549
Parent terms: is a cellular response to glucocorticoid stimulus; is a response to dexamethasone; is a cellular response to ketone
Aspect: biological process
Evidence codes: IBA biological aspect of ancestor; IEA electronic annotation; ISS sequence or structural similarity

Genes annotated directly (2):
- PCK1 (phosphoenolpyruvate carboxykinase 1): involved in, IBA; IEA
- AQP1 (aquaporin 1): involved in, ISS; IEA

Genes annotated directly: involved in, IEA (4):
CASP9, NR3C1, PCK2, TFAP4
